cell motility (GO:0048870)
Mus musculus, miEAA, GO Annotations indirect mature

microRNAs (86):
mmu-let-7b-5p, mmu-miR-10a-5p, mmu-miR-10b-5p, mmu-miR-122-5p, mmu-miR-124-3p, mmu-miR-127-3p, mmu-miR-129-5p, mmu-miR-136-5p, mmu-miR-140-5p, mmu-miR-144-3p, mmu-miR-148a-3p, mmu-miR-148b-3p, mmu-miR-149-5p, mmu-miR-152-3p, mmu-miR-155-5p, mmu-miR-15a-5p, mmu-miR-17-5p, mmu-miR-181a-5p, mmu-miR-18a-5p, mmu-miR-190a-5p, mmu-miR-1931, mmu-miR-1960, mmu-miR-19a-3p, mmu-miR-19b-3p, mmu-miR-1a-3p,
mmu-miR-205-5p, mmu-miR-20a-5p, mmu-miR-214-3p, mmu-miR-216a-5p, mmu-miR-217-5p, mmu-miR-21a-5p, mmu-miR-222-3p, mmu-miR-223-3p, mmu-miR-23a-5p, mmu-miR-24-3p, mmu-miR-26a-5p, mmu-miR-26b-5p, mmu-miR-297a-5p, mmu-miR-301a-3p, mmu-miR-301b-3p, mmu-miR-3084-3p, mmu-miR-31-5p, mmu-miR-324-3p, mmu-miR-326-3p, mmu-miR-329-3p, mmu-miR-330-5p, mmu-miR-335-3p, mmu-miR-339-5p, mmu-miR-340-5p, mmu-miR-342-3p,
mmu-miR-344d-3p, mmu-miR-344e-3p, mmu-miR-344f-5p, mmu-miR-3473a, mmu-miR-34a-5p, mmu-miR-34b-5p, mmu-miR-34c-5p, mmu-miR-362-3p, mmu-miR-365-3p, mmu-miR-369-3p, mmu-miR-374b-5p, mmu-miR-409-5p, mmu-miR-410-3p, mmu-miR-425-5p, mmu-miR-450b-5p, mmu-miR-466f-5p, mmu-miR-466h-5p, mmu-miR-466i-3p, mmu-miR-466j, mmu-miR-466m-5p, mmu-miR-466q, mmu-miR-486a-5p, mmu-miR-494-3p, mmu-miR-499-5p, mmu-miR-5098,
mmu-miR-541-5p, mmu-miR-568, mmu-miR-669m-5p, mmu-miR-687, mmu-miR-692, mmu-miR-696, mmu-miR-706, mmu-miR-712-5p, mmu-miR-758-3p, mmu-miR-7b-5p, mmu-miR-9-5p
